long-chain-alcohol O-fatty-acyltransferase activity
Mus musculus, Gene Ontology annotations

Catalysis of the reaction: a long-chain-alcohol + acyl-CoA = a long-chain ester + CoA.

Identifier: GO:0047196
Synonyms: wax ester synthase activity
Parent terms: is a acyltransferase activity, transferring groups other than amino-acyl groups
Aspect: molecular function
Evidence codes: EXP inferred from experiment; IBA biological aspect of ancestor; IEA electronic annotation; ISO sequence orthology; ISS sequence or structural similarity

Genes annotated directly (3):
- Awat1 (acyl-CoA wax alcohol acyltransferase 1): enables, IEA; ISS; IBA; ISO
- Awat2 (acyl-CoA wax alcohol acyltransferase 2): enables, EXP PMID:15220349; IEA; ISO
- Dgat1 (diacylglycerol O-acyltransferase 1): enables, IEA
